histone H4K12 acetyltransferase activity
Xenopus tropicalis, Gene Ontology annotations

Catalysis of the reaction: acetyl-CoA + histone H4 L-lysine (position 12) = CoA + histone H4 N6-acetyl-L-lysine (position 12).

Identifier: GO:0043997
Synonyms: histone acetylase activity (H4-K12 specific); histone acetyltransferase activity (H4-K12 specific); histone H4-K12 acetyltransferase activity; histone lysine N-acetyltransferase activity (H4-K12 specific)
Parent terms: is a histone H4 acetyltransferase activity
Aspect: molecular function
Evidence codes: ISS sequence or structural similarity

Genes annotated directly (1):
- meaf6 (MYST/Esa1-associated factor 6): contributes to, ISS
